Organism: Homo sapiens
Source: Harmonizome dataset DepMap CRISPR Gene Dependency
Set type: cell line
Association: gene-cell line associations by sensitivity of cell line to gene knockdown
Measurement: relative cell proliferation

Genes (163):
TRPC4AP, TIMP3, PEA15, GLI2, MICAL3, ITGB3, AGO2, FTSJ1, SUCO, IFNA14, DUSP10, ZKSCAN5, NSFL1C, TXNDC17, SLC1A5, SOX5, MPST, KCTD15, BRAF, HOXD12, HSPB8, KRTAP19-8, OR9K2, TRIM44, TAPT1,
OTUD7A, APOLD1, DNAJC21, KCNQ4, EVX1, G6PD, ZNF674, SOX10, ZC3H7A, TOR1A, KDM4A, PTRH1, MCTS1, ZNF622, PGLS, TYSND1, TFPT, MAPK1, SMR3A, ELOA, CMTR2, GAST, INAFM1, FTMT, GNB2,
CT55, ARNT, TWIST1, RAB5B, CYREN, ZNF169, STAU1, AHR, OR2M2, PYM1, CLDN9, SYNDIG1L, LY75, ERCC6L, SREK1, EGLN1, KIDINS220, SOCS3, FAM174B, OR6T1, KLF9, SNCAIP, CHD1, DDX31, GRB14,
IER3IP1, TMEM203, RNASEH2C, CHRM2, LACTB, VAMP1, SOX9, INPP5K, RNASEH2A, MAFF, VCPIP1, LMNA, CPAP, ZC3H10, CYB5R4, PPM1G, VAC14, LMTK3, KRT19, PDE8B, FOXD4L5, MXRA7, ZBTB7A, GPSM3, PIK3CD,
TCF23, GOLT1B, CD2BP2, TMEM278, SP2, NFATC2, ELAVL1, DDRGK1, CENPP, GLIPR1L2, C3orf38, PRDM2, DCHS1, RASA4, RDH13, CYP11B1, PLA2G2F, OR2M5, LCMT1, ORC2, YIPF5, AAAS, CENPO, WDR89, GUCA2A,
HSPA14, STX1B, OLIG1, DUSP4, HOXA6, STX6, SULT1A1, POMC, INTS13, KRTAP9-8, DAPL1, ARHGEF35, CENPU, CHCHD3, TFAP2C, SRXN1, CEP85, SPACDR, GNL1, POTEM, H2BW1, ANKRD52, CEP350, PHF23, HSD17B12,
SKOR2, CWC25, GNAT1, LCE1B, TRAPPC2L, SOCS2, UCN2, FOXN1, ZNF689, RSU1, GJD4, AEN, OR8D1

Set: WM793
Link: https://depmap.org/portal/cell_line/ACH-000827
